familial adult myoclonic epilepsy 4
Drosophila melanogaster, Alliance of Genome Resources disease annotations

A familial adult myoclonic epilepsy that has material basis in heterozygous mutation in the YEATS2 gene on chromosome 3q27.1.

Identifier: DOID:0111693
Synonyms: FAME4; familial cortical myoclonic tremor and epilepsy 4; familial cortical myoclonic tremor with epilepsy 4; FCMTE4; YEATS2-RELATED CONDITION
Parent terms: is a autosomal dominant disease; is a familial adult myoclonic epilepsy
Evidence codes: IEA electronic annotation

Associated genes (1):
- D12 (D12): implicated, CEA (P{GD14771}unspecified) PMID:38128822; CEA (P{KK100444}unspecified) PMID:38128822 | implicated via orthology, IEA based on YEATS2 (Hsa)
